Organism: Mus musculus
Source: MSigDB 2026.2.Mm, GO biological process

Members (5):
- Npr3 (natriuretic peptide receptor 3)
- Pawr (pro-apoptotic WT1 regulator)
- Grk2 (G protein-coupled receptor kinase 2)
- Abcc8 (ATP-binding cassette, sub-family C member 8)
- Cartpt (CART prepropeptide)

Set: GOBP_REGULATION_OF_RELAXATION_OF_SMOOTH_MUSCLE
regulation of relaxation of smooth muscle
Exact source: GO:1901080
